OS9
Homo sapiens, miEAA, NPInter mature

microRNAs (9):
hsa-miR-142-3p hsa-miR-328-3p hsa-miR-133b hsa-miR-4280 hsa-miR-133a-3p hsa-miR-23b-3p hsa-miR-92a-2-5p hsa-miR-23a-3p hsa-miR-493-3p
